Oryctes rhinoceros: curated Gene Ontology annotations
Source: UniProt-GOA
Evidence codes: IDA direct assay

extracellular region (cellular component, GO:0005576)
- scar (Scarabaecin): located in, IDA PMID:12859949

defense response to Gram-negative bacterium (biological process, GO:0050829)
- scar: involved in, IDA PMID:12859949

defense response to fungus (biological process, GO:0050832)
- scar: involved in, IDA PMID:12859949

chitin binding (molecular function, GO:0008061)
- scar: enables, IDA PMID:12859949
